Disease: multiple congenital anomalies-hypotonia-seizures syndrome 4
Species: Homo sapiens
Database: Alliance of Genome Resources disease annotations
Description: A multiple congenital anomalies-hypotonia-seizures syndrome characterized by onset in the first months of life of refractory seizures and severe global developmental delay that has material basis in homozygous or compound heterozygous mutation in the PIGQ gene on chromosome 16p13.3.
Identifier: DOID:0112213
Synonyms: DEE77; developmental and epileptic encephalopathy 77; early infantile epileptic encephalopathy 77; EIEE77; glycosylphosphatidylinositol biosynthesis defect 19; GPIBD19
Parent terms: is a early infantile epileptic encephalopathy; is a autosomal recessive disease; is a multiple congenital anomalies-hypotonia-seizures syndrome; is a developmental and epileptic encephalopathy; is a Glycosylphosphatidylinositol Deficiency
Evidence codes: IAGP association of genotype and phenotype

Associated genes (1):
- PIGQ (phosphatidylinositol glycan anchor biosynthesis class Q): implicated, IAGP
